Transcription factor: ZNF479 (zinc finger protein 479)
Species: Homo sapiens
Database: ChEA3 tissue library, hematopoietic
Content: genes co-expressed with the factor in samples of this tissue

Co-expressed genes (300):
SUSD2, RPL12P3, AC013442.1, MTND5P4, DSTNP1, GUCA1C, ZNF970P, TRIM43CP, ZNF511-PRAP1, SUGP1, SETP5, MFAP1P1, COX11P1, IPO7P1, CST8, RP4-609E1.2, CTD-2501B8.1, MAGEC3, APOC4, RP11-494M8.1, RP11-781E19.1, NKD1, VDAC1P3, RP11-220H4.6, NANOGNBP1,
CDNF, RP11-402L1.12, CTD-3141N22.1, RP11-795H16.2, RPS10-NUDT3, OTUD6B, HSPD1P2, HMGB1P3, LDHAL6A, PEX10, RP11-110J1.2, CHEK1, RAB3GAP2, OR2A4, RP11-20I6.1, RP1-186E20.1, RP13-492C18.1, MYL5, AC026369.1, RP1-228H13.2, SLC2A10, AL133247.3, CAV3, CTBP2P8, RP11-445P17.6,
SEC31B, RP11-230C9.1, CAPN12, EFCAB8, PROM2, RP11-468N14.09, MACROD1, RTN4RL2, ZNF317P1, FAM30B, RPS2P39, JMJD8, FAM53A, DNAH1, BTN2A1, ARGFXP1, SAPCD1, GABRG2, AC114755.7, RP11-814E24.1, OPA3, ZSCAN10, CATSPERD, FERMT1, MOS,
CDK15, THAP12P8, YIPF2, PLCZ1, GSTK1, DYNC1I2P1, SCYL3, AC018892.9, TRBV7-3, RP11-293D9.2, DUOXA2, EPC2, PPP1R3D, CSPP1, GLP2R, RPL18P11, CHRND, CTB-31N19.2, VPS37B, GAPDHP32, RP11-76H14.2, PDE1B, CBX3P9, WASH3P, FLCN,
PLGLB1, SPDYE2B, SPATA3, ARL4AP2, COPS7A, SYNRG, LPA, SACK1F, RPL27AP5, OFD1P5Y, RP11-393N4.2, RPL13P6, CEP44, PPP1R7, MTRES1, CCDC171, RP11-1046B16.1, ZNF593, CC2D2B, CDC40, FRG1KP, APOBEC3F, RP11-591L14.1, RBCK1, NRAP,
DSG4, RP11-74B21.1, RP11-533F5.2, MST1P2, RPS10P16, OBSL1, ZNF736P3Y, RP11-485O14.1, MAGEB5, RP11-450H5.3, TPT1P1, RP11-298E10.1, RP11-350D17.3, SPATA13, MTCO3P13, AC073465.1, RP11-434J24.3, GPR139, PARP3, AC117947.1, RP11-571E6.4, ZSCAN5A, BIRC8, RP11-629O4.1, NUP107,
KRT18P17, RPS3P6, CXXC1, OR13H1, AC018512.1, OR1D3P, GAS2L1P2, IFNWP9, TBX5, RP3-416J7.1, FBXL8, RASL12, GSTO2, DND1, ZNF603P, FAM86DP, TP53BP2, ZSWIM5, SLC35G5, CCKBR, SRRM1P3, HSPA9P1, NBEA, RP11-14K2.1, ARL4AP1,
ZMYND10, ST8SIA5, SERBP1P5, SLC5A6, ZNF123P, RPL21P38, GLYCTK, RP11-325E14.2, LYLDT1, RP11-752G15.4, RP11-1378G18.1, NAP1L6P, PTCHD1, BTF3L4, CKS1BP3, NEGR1, ZNF688, AMBN, MLECP1, CALML3, RP11-151H2.1, XXYLT1, RAB9BP1, RP11-26C10.1, TSPY20P,
FTH1P23, RP11-356C4.6, AL049794.1, NF1, RPL3P5, ASB3, LINC00265-2P, TSPY6P, SLC25A6P2, RP11-227D13.2, XXBAC-BPG111L9.8, RP11-216N21.1, PHYHD1, MTAP, EIF4A1P11, NAE1, RPS20P14, RPS24P8, RPL7AP66, TAS2R64P, TUBB8P4, RP11-775L16.1, PLEKHA4, PRR13P2, CTD-2036J7.1,
IGHVII-74-1, VPS50, RP11-333A23.1, NSMCE3, TIMCCP1, AC008280.1, NOA1, MRPL21, TRBV5-2, AL356806.3, NBPF12, RP11-472E5.3, OLA1P3, H2AC2P, RP11-348H3.2, RTN4IP1, CYP27C1, RPS27AP2, CRIPTOP4, MYBPC2, NRXN3, OR52Z1, ZNF609, PGLS, NOTCH1,
PRKACA, RPL21P42, MTND5P12, PRMT7, RP4-673D20.6, KRT8P34, MAP4K3, AC002400.1, H2BC16P, GARRE1, TMEM67, ARID3C, AC009060.2, TIPE3, CASP10, STBD1, MTATP6P22, CLEC4C, WRAP73, OR7E96P, USP53, MZF1, MTCO1P53, TBX15, GCSAM,
ASIC5, AC098614.3, RP11-549B18.3, HAUS1P1, CFAP36, PANO1, PEAK1, RRN3P3, CLMB, HDC, NOTCH4, CCDC74BP1, H2BC15, RNF40, MUC16, PCDHGA9, OR52E4, LY6G5B, RPS23P8, SPDYE2, LRP5L, HUNK, RP1-89D4.1, FLRT2, CIMAP2
